Relations of Homo sapiens KCND2 in MSigDB transcription factor motif sets, through Pathway Commons

KCND2 has its expression controlled by E2F1; EGR1; EGR4; HNF1A; LEF1; MYOD1; NR3C1; SP1; TCF3; TFDP1; TLX2; ZIC1; ZIC2; ZIC3.